carbamate kinase activity
Pseudomonas aeruginosa PAO1, Gene Ontology annotations

Catalysis of the reaction: hydrogencarbonate + NH4+ + ATP = carbamoyl phosphate + ADP + H2O + H+.

Identifier: GO:0008804
Parent terms: is a kinase activity; is a phosphotransferase activity, carboxyl group as acceptor
Aspect: molecular function
Evidence codes: EXP inferred from experiment; IBA biological aspect of ancestor; IEA electronic annotation; IMP mutant phenotype

Genes annotated directly (1):
- arcC (carbamate kinase): enables, EXP PMID:6286599; IMP PMID:6438064; IEA; IBA
